microRNA set: GO0015277 kainate selective glutamate receptor activity
Species: Rattus norvegicus
Database: miEAA, miRWalk GO mature

microRNAs (1):
- rno-miR-181a-5p
